Organism: Canis lupus familiaris
Source: Gene Ontology annotations
Aspect: biological process
Evidence codes: IBA biological aspect of ancestor; IEA electronic annotation

Genes annotated directly (4):
- SLC13A5 (solute carrier family 13 member 5): involved in, IEA
- SLC22A6 (solute carrier family 22 member 6): involved in, IEA
- SLC25A11 (solute carrier family 25 member 11): involved in, IEA
- SLC13A2 (solute carrier family 13 member 2): involved in, IBA; IEA

Further genes annotated to more specific terms (1):
- SLC25A21 (solute carrier family 25 member 21)

GO term: alpha-ketoglutarate transport
The directed movement of alpha-ketoglutarate into, out of or within a cell, or between cells, by means of some agent such as a transporter or pore.
Identifier: GO:0015742
Synonyms: 2-oxoglutarate transport
Parent terms: is a dicarboxylic acid transport
Child terms with annotated genes: mitochondrial alpha-ketoglutarate transmembrane transport (1)
